Organism: Mus musculus
Source: Alliance of Genome Resources curated wild-type expression
Aspect: anatomical structure

Genes expressed here (40):
- Mmp14 (matrix metallopeptidase 14 (membrane-inserted)): (TS22, RNA in situ) PMID:8743942
- Actc1: (TS22, RNA in situ) PMID:1794310
- Cited1 (Cbp/p300-interacting transactivator with Glu/Asp-rich carboxy-terminal domain 1): (TS23, RNA in situ) PMID:21267068
- Nxpe2 (neurexophilin and PC-esterase domain family, member 2): (TS23, RNA in situ) PMID:21267068
- Neo1 (neogenin): (TS22, immunohistochemistry) PMID:16552762
- Eepd1 (endonuclease/exonuclease/phosphatase family domain containing 1): (TS21, RNA in situ) PMID:16139508
- Myhc: (TS21, RNA in situ) PMID:32193486
- Timp2 (tissue inhibitor of metalloproteinase 2): (TS22, RNA in situ) PMID:8743942
- Hgf (hepatocyte growth factor): (TS21, RT-PCR) PMID:23548689; (TS24, RT-PCR) PMID:23548689
- Rbm24 (RNA binding motif protein 24): (TS22, immunohistochemistry) PMID:30133047
- Mmp2 (matrix metallopeptidase 2): (TS22, RNA in situ) PMID:8743942
- Ndrg2 (N-myc downstream regulated gene 2): (TS22, immunohistochemistry) PMID:16520977
- Rasl11b (RAS-like, family 11, member B): (TS23, RNA in situ) PMID:21267068
- Slk (STE20-like kinase): (TS22, immunohistochemistry) PMID:12480135
- Myod1 (myogenic differentiation 1): (TS21, immunohistochemistry) PMID:10794165; (TS21, RNA in situ) PMID:26969076; 2 more
- Shox2 (SHOX homeobox 2): (TS24, RNA in situ) PMID:9466998; (TS23, RNA in situ) PMID:9466998
- Pitx2 (paired-like homeodomain transcription factor 2): (TS22, knock-in reporter) PMID:17166778; (TS21, knock-in reporter) PMID:17384148; 2 more
- Dpyd (dihydropyrimidine dehydrogenase): (TS23, RNA in situ) PMID:21267068
- Eif2ak2 (eukaryotic translation initiation factor 2-alpha kinase 2): (TS23, immunohistochemistry) PMID:23180319
- Barx1 (BarH-like homeobox 1): (TS23, RNA in situ) PMID:21267068
- Pax7 (paired box 7): (TS21, knock-in reporter) PMID:15132998
- Fgfr4 (fibroblast growth factor receptor 4): (TS24, RNA in situ) PMID:10572038
- Thbs4 (thrombospondin 4): (TS23, RNA in situ) PMID:21267068
- Kera (keratocan): (TS23, RNA in situ) PMID:21267068
- Zeb1 (zinc finger E-box binding homeobox 1): (TS21, RNA in situ) PMID:22350174
- Cbx1 (chromobox 1): (TS23, RNA in situ) PMID:21267068
- Kremen2 (kringle containing transmembrane protein 2): (TS23, RNA in situ) PMID:21267068
- Nes (nestin): (TS22, immunohistochemistry) PMID:12480135
- Gria2 (glutamate receptor, ionotropic, AMPA2 (alpha 2)): (TS23, RNA in situ) PMID:21267068
- Foxp1 (forkhead box P1): (TS21, RNA in situ) PMID:26969076
- Ttn (titin): (TS21, RNA in situ) PMID:8604138
- Esx1 (extraembryonic, spermatogenesis, homeobox 1): (TS23, RNA in situ) PMID:21267068
- Msx1 (msh homeobox 1): (TS22, RNA in situ) PMID:1680043
- Des (desmin): (TS21, immunohistochemistry) PMID:22476899
- Grin2a (glutamate receptor, ionotropic, NMDA2A (epsilon 1)): (TS23, RNA in situ) PMID:21267068
- Six1 (sine oculis-related homeobox 1): (TS23, RNA in situ) PMID:7720577
- Sema6a (sema domain, transmembrane domain (TM), and cytoplasmic domain, (semaphorin) 6A): (TS23, RNA in situ) PMID:21267068
- Fgf5 (fibroblast growth factor 5): (TS22, RNA in situ) PMID:1794310
- Pitx3 (paired-like homeodomain transcription factor 3): (TS22, RNA in situ) PMID:10861284; (TS22, RNA in situ) PMID:9620774; 1 more
- Nat10 (N-acetyltransferase 10): (TS23, RNA in situ) PMID:21267068

Further genes annotated to more specific terms (192):
Acta2, Acvrl1, Acyp2, Adar, Ahsg, Alcam, Alx4, Ankrd1, Arhgap36, Arpp21, Art1, Art5, Arx, Axl, Baalc, Barx2, Bcor, Bmp3, Casq2, Cblb, Ccz1, Cd248, Cdh15, Cdhr1, Chrna1,
Chrnd, Chrne, Chrng, Ckm, Cpa6, Csrp3, Ctnna1, Ctnnb1, Cxcl12, Cyp3a11, Dact3, Dct, Ddit4l, Dll1, Dner, Eln, Epha3, Erbb2, Erbb3, Ext1, Fam20b, Fgf6, Fgfrl1, Fibin, Flnc,
Fn1, Foxo1, Foxp2, Fst, Fus, Gja5, Gpc1, Gpc4, Gpx7, Grb10, Gucy1b1, Hacd1, Hjv, Hmga2, Homer1, Homer2, Homer3, Hs6st2, Il1rapl1, Il33, Irx1, Itgav, Itih5, Jag1, Kank4,
Kcnd2, Kif1b, Kif21a, Kif26b, Klhl1, Klhl40, Kmt2d, Lifr, Lmod3, Lum, Man1a, Map2k1, Map2k2, Mc1r, Meox1, Meox2, Mfap5, Mirg, Msc, Mstn, Musk, Mustn1, Mybpc1, Myf5, Myf6,
Myh1, Myh15, Myh2, Myh3, Myh4, Myh6, Myh7, Myh7b, Myh8, Myl1, Myl2, Myl3, Myl4, Mylpf, Mymx, Myog, Myom1, Myom2, Myom3, Nedd4, Nefl, Nid1, Nnat, Npy2r, Nr2f1,
Nr2f2, Nrk, Ntn1, Olfm1, Opa3, Palmd, Pam, Parm1, Pcdh11x, Pdgfa, Pdgfrb, Pgk1, Phlda1, Pitrm1, Plpp3, Plpp7, Pomc, Ppard, Ppfia4, Ppm1l, Prkd3, Prox1, Pygm, Ralgps2, Rapgef5,
Rgs5, Rimklb, Rmdn3, Robo1, Rps9, Rspo2, Ryr1, Scx, Sema5a, Serpine2, Sf3b4, Slc14a1, Slc26a7, Slc5a3, Slc6a2, Slitrk1, Smpx, Snap25, Sned1, Spry1, Spry2, Spry4, Synm, Tceal3, Tes,
Tle2, Tmem14c, Tmod1, Tnfrsf19, Tnmd, Tnnc1, Tnnc2, Tpm1, Tppp3, Traf3ip3, Tspan9, Tyrp1, Ufsp1, Vim, Wnt4, Zeb2, Zfp703

Structure: cranial muscle
Identifier: EMAPA:18172
Parent terms: is a craniocervical region muscle; part of cranial musculature; part of head
Child terms with annotated genes: eye skeletal muscle (160); facial muscle (70); pinna muscle (2)
